Organism: Homo sapiens
Source: Enrichr library Rummagene transcription factors
Set type: gene sets mined from supplementary tables of open-access papers
Resource: https://rummagene.com/

Genes (38):
NEUROD6 PAX5 NKX2-2 FCGRT RCOR1 IGF1 GATA6 KIT GADL1 POU3F1 CCND1 CACNG3 MEOX2 CACNB2 TGFBR2 FGF14 VRK1 PHLDB2 MYO10 MAML2 ERRFI1 LOX MYOM2 SLC13A4 JARID2
AUTS2 TGFBI FEZF1 IGFBP3 PRKCB CDK6 SOX2 RUNX2 UBE2D3 SOX6 NCOR2 EZH2 DCDC2

Set: PMC7608835-aba3058 Table S4.xlsx-Manual selection-Manual Selection Of RING1B EWSR1-FLI1 Genes FLI1
Study: PMC7608835
